GO term: cyclin-dependent protein kinase holoenzyme complex
Species: Bos taurus
Database: Gene Ontology annotations
Description: Cyclin-dependent protein kinases (CDKs) are enzyme complexes that contain a kinase catalytic subunit associated with a regulatory cyclin partner.
Identifier: GO:0000307
Synonyms: CDK holoenzyme
Parent terms: is a serine/threonine protein kinase complex
Child terms with annotated genes: cyclin K-CDK12 complex (1); nuclear cyclin-dependent protein kinase holoenzyme complex (20); cyclin A2-CDK1 complex (1); cyclin A1-CDK2 complex (1); cyclin A2-CDK2 complex (2); cyclin B1-CDK1 complex (2); cyclin D1-CDK4 complex (2); cyclin D2-CDK4 complex (1); cyclin D3-CDK4 complex (1); cyclin D3-CDK6 complex (1); cyclin E1-CDK2 complex (2); cyclin E2-CDK2 complex (1); cyclin L-CDK11 complex (2)
Aspect: cellular component
Evidence codes: IBA biological aspect of ancestor; IEA electronic annotation; ISS sequence or structural similarity

Genes annotated directly (5):
- CCNA2 (cyclin A2): part of, IEA; ISS
- CCND1 (cyclin D1): part of, ISS; IBA
- CCND3 (cyclin D3): part of, IBA; IEA
- CDK2 (cyclin dependent kinase 2): part of, ISS; IBA
- CDK5 (cyclin dependent kinase 5): part of, IEA; IBA

Genes annotated directly: part of, IBA (18):
- CCND2 (cyclin D2)
- CDK6 (cyclin dependent kinase 6)
- CDK1 (cyclin dependent kinase 1)
- CKS2 (CDC28 protein kinase regulatory subunit 2)
- CCNB3 (cyclin B3)
- CCNP (cyclin P)
- CKS1B (CDC28 protein kinase regulatory subunit 1B)
- CCNG1 (cyclin G1)
- CCNG2 (cyclin G2)
- CCNJ (cyclin J)
- CCNI2 (cyclin I family member 2)
- CCNO (cyclin O)
- CNPPD1 (cyclin Pas1/PHO80 domain containing 1)
- CDK9 (cyclin dependent kinase 9)
- CDK15 (cyclin dependent kinase 15)
- CCNF (cyclin F)
- CDK17 (cyclin dependent kinase 17)
- CCNB2 (cyclin B2)

Genes annotated directly: part of, IEA (12):
CCNC, CCNE1, CCNL1, CCNL2, CCNQ, CDK16, CDK3, CDK5R1, CDK8, CDKN1A, MNAT1, PCNA

Further genes annotated to more specific terms (23):
CCNA1, CCNB1, CCNE2, CCNH, CCNT1, CCNT2, CDK12, CDK13, CDK19, CDK4, CDK7, CDKN2D, ERCC2, ERCC3, G3MX00, GTF2H1, GTF2H2, GTF2H3, GTF2H5, LOC132345077, MED12, RB1, SNW1
